Organism: Homo sapiens
Source: Enrichr library CellMarker 2024
Set type: marker genes of a cell type
Resource: http://bio-bigdata.hrbmu.edu.cn/CellMarker/

Genes (9):
- TFF3 (trefoil factor 3)
- SFN (stratifin)
- KRT13 (keratin 13)
- SPRR3 (small proline rich protein 3)
- JUP (junction plakoglobin)
- KRT5 (keratin 5)
- EPCAM (epithelial cell adhesion molecule)
- KRT14 (keratin 14)
- PPL (periplakin)

Gene set: Epithelial Cell Esophagus Human
